Organism: Homo sapiens
Source: SignatureDB (Staudt laboratory)

Genes (82):
ACTA2, APOBEC3B, APOBEC3G, APOL1, BST2, CASP10, GPATCH11, CCL7, CCL8, CD38, CEACAM1, CXCL10, CXCL11, CXCL9, CYP2J2, DEFB1, DUSP5, FAS, FASLG, GBP1, GCH1, IDO1, IFI35, IFI44, IFI44L, IFI6, IFIT1, IFIT2, IFIT3, IFIT5, IGFBP4, IL12RB2, IL15RA, IL18RAP, IL1RN, IL6, IRF2, IRF7, IRS1, ISG15, ISG20, JAK2, KLF5, LAG3, LAMP3, LGALS3BP, LGALS9, LY6E, MT1G, MX1, MX2, NMI, OAS1, OAS2, OASL, PALM2AKAP2, PGAP1, PLSCR1, PML, RABGAP1L, RBCK1, RGS1, RIN2, RSAD2, SECTM1, SERPING1, SOCS1, SP100, SP110, STAT1, STAT2, TAP1, TDRD7, TNFSF10, TRAFD1, TRANK1, TREX1, TRIM21, TRIM22, UBE2L6, WARS1, XAF1

Gene set: IFN PMBC 4X UP
